Organism: Macaca mulatta
Source: Gene Ontology annotations
Aspect: biological process
Evidence codes: IEA electronic annotation

Genes annotated directly: involved in, IEA (9):
ALAD, ALAS1, ALAS2, CPOX, FECH, HMBS, PPOX, UROD, UROS

GO term: heme B biosynthetic process
The chemical reactions and pathways resulting in the formation of heme B, a Fe(II) porphyrin complex readily isolated from the hemoglobin of beef blood, but also found in other proteins including other hemoglobins, myoglobins, cytochromes P-450, catalases, peroxidases as well as b type cytochromes.
Identifier: GO:0006785
Synonyms: haem B biosynthesis; haem B biosynthetic process; heme B anabolism; heme B biosynthesis; heme B formation; heme B synthesis
Parent terms: is a heme biosynthetic process
